# INTELLECTUAL DEVELOPMENTAL DISORDER WITH SHORT STATURE, FACIAL ANOMALIES, AND SPEECH DEFECTS

Organism: Homo sapiens
Source: Rat Genome Database disease ontology annotations
Evidence codes: IAGP association of genotype and phenotype

IDDSFAS is caused by homozygous mutation in the FBXL3 gene on chromosome 13q22. (OMIM)

Genes annotated directly (1):
- FBXL3 (F-box and leucine rich repeat protein 3): IAGP from ClinVar; IAGP from OMIM; IAGP from ClinVar PMID:25741868

Identifier: DOID:9005631
Synonyms: IDDSFAS; Intellectual developmental disorder with short stature, facial anomalies, and speech defects; Intellectual disability, short stature, facial anomalies, and joint dislocations; Mental retardation, short stature, facial anomalies, and joint dislocations
Parent terms: is a intellectual disability; is a Facies; is a Joint Dislocations; is a Dwarfism
